GO0042632 cholesterol homeostasis
Homo sapiens, miEAA, miRWalk GO mature

microRNAs (73):
hsa-let-7a-5p, hsa-let-7b-5p, hsa-let-7c-5p, hsa-miR-1-3p, hsa-miR-103a-3p, hsa-miR-106a-5p, hsa-miR-122-5p, hsa-miR-124-3p, hsa-miR-128-3p, hsa-miR-1303, hsa-miR-130a-3p, hsa-miR-130b-3p, hsa-miR-132-3p, hsa-miR-138-5p, hsa-miR-148b-3p, hsa-miR-149-5p, hsa-miR-155-5p, hsa-miR-16-5p, hsa-miR-181a-5p, hsa-miR-181b-5p, hsa-miR-181c-5p, hsa-miR-185-5p, hsa-miR-186-5p, hsa-miR-192-5p, hsa-miR-193b-3p,
hsa-miR-197-3p, hsa-miR-199a-5p, hsa-miR-19a-3p, hsa-miR-19b-3p, hsa-miR-20a-5p, hsa-miR-20b-5p, hsa-miR-21-5p, hsa-miR-215-5p, hsa-miR-216a-5p, hsa-miR-217-5p, hsa-miR-22-3p, hsa-miR-223-3p, hsa-miR-23a-3p, hsa-miR-26a-5p, hsa-miR-26b-3p, hsa-miR-26b-5p, hsa-miR-27a-3p, hsa-miR-30a-5p, hsa-miR-324-5p, hsa-miR-331-3p, hsa-miR-335-5p, hsa-miR-33a-5p, hsa-miR-33b-5p, hsa-miR-340-5p, hsa-miR-34a-5p,
hsa-miR-34b-5p, hsa-miR-34c-5p, hsa-miR-369-5p, hsa-miR-373-3p, hsa-miR-375-3p, hsa-miR-422a, hsa-miR-449a, hsa-miR-449b-5p, hsa-miR-500a-3p, hsa-miR-613, hsa-miR-615-3p, hsa-miR-7-5p, hsa-miR-744-5p, hsa-miR-758-3p, hsa-miR-769-5p, hsa-miR-877-3p, hsa-miR-9-5p, hsa-miR-92a-3p, hsa-miR-92b-3p, hsa-miR-93-5p, hsa-miR-96-5p, hsa-miR-98-5p, hsa-miR-99b-3p
